microRNA set: C9orf117
Species: Homo sapiens
Database: miEAA, NPInter mature

microRNAs (6):
hsa-miR-151a-3p, hsa-miR-216a-3p, hsa-miR-9-5p, hsa-miR-381-3p, hsa-miR-300, hsa-miR-1251-5p
